microRNA set: Bladder neoplasms
Species: Homo sapiens
Database: miEAA, MNDR precursor

microRNAs (430):
hsa-let-7b, hsa-let-7c, hsa-let-7d, hsa-let-7e, hsa-let-7g, hsa-let-7i, hsa-mir-1-1, hsa-mir-100, hsa-mir-101-1, hsa-mir-103b-1, hsa-mir-106a, hsa-mir-106b, hsa-mir-107, hsa-mir-10a, hsa-mir-10b, hsa-mir-1179, hsa-mir-1180, hsa-mir-1181, hsa-mir-1183, hsa-mir-1202, hsa-mir-1207, hsa-mir-122, hsa-mir-1224, hsa-mir-1227, hsa-mir-1228,
hsa-mir-1229, hsa-mir-1231, hsa-mir-1234, hsa-mir-1236, hsa-mir-1245a, hsa-mir-1245b, hsa-mir-1246, hsa-mir-1247, hsa-mir-1249, hsa-mir-1256, hsa-mir-1258, hsa-mir-125a, hsa-mir-126, hsa-mir-1260a, hsa-mir-1266, hsa-mir-127, hsa-mir-1271, hsa-mir-1273c, hsa-mir-1275, hsa-mir-1281, hsa-mir-1286, hsa-mir-1287, hsa-mir-129-1, hsa-mir-1290, hsa-mir-1293,
hsa-mir-1296, hsa-mir-1297, hsa-mir-1299, hsa-mir-1301, hsa-mir-1303, hsa-mir-1305, hsa-mir-130a, hsa-mir-130b, hsa-mir-132, hsa-mir-1322, hsa-mir-1323, hsa-mir-133a-1, hsa-mir-133b, hsa-mir-134, hsa-mir-135b, hsa-mir-136, hsa-mir-137, hsa-mir-139, hsa-mir-140, hsa-mir-141, hsa-mir-142, hsa-mir-143, hsa-mir-144, hsa-mir-145, hsa-mir-1469,
hsa-mir-146a, hsa-mir-146b, hsa-mir-1471, hsa-mir-147a, hsa-mir-147b, hsa-mir-148a, hsa-mir-148b, hsa-mir-149, hsa-mir-150, hsa-mir-151a, hsa-mir-151b, hsa-mir-152, hsa-mir-154, hsa-mir-155, hsa-mir-15a, hsa-mir-15b, hsa-mir-16-1, hsa-mir-17, hsa-mir-181c, hsa-mir-181d, hsa-mir-182, hsa-mir-1827, hsa-mir-183, hsa-mir-184, hsa-mir-185,
hsa-mir-186, hsa-mir-187, hsa-mir-188, hsa-mir-18a, hsa-mir-18b, hsa-mir-1909, hsa-mir-190a, hsa-mir-190b, hsa-mir-191, hsa-mir-1915, hsa-mir-192, hsa-mir-193a, hsa-mir-193b, hsa-mir-195, hsa-mir-196b, hsa-mir-197, hsa-mir-198, hsa-mir-199b, hsa-mir-19a, hsa-mir-200a, hsa-mir-200b, hsa-mir-200c, hsa-mir-202, hsa-mir-203a, hsa-mir-204,
hsa-mir-205, hsa-mir-206, hsa-mir-208a, hsa-mir-208b, hsa-mir-20a, hsa-mir-20b, hsa-mir-21, hsa-mir-210, hsa-mir-211, hsa-mir-2110, hsa-mir-212, hsa-mir-214, hsa-mir-215, hsa-mir-216a, hsa-mir-216b, hsa-mir-217, hsa-mir-22, hsa-mir-221, hsa-mir-222, hsa-mir-223, hsa-mir-224, hsa-mir-2355, hsa-mir-23a, hsa-mir-23b, hsa-mir-25,
hsa-mir-26a-1, hsa-mir-26b, hsa-mir-27a, hsa-mir-27b, hsa-mir-28, hsa-mir-2861, hsa-mir-296, hsa-mir-297, hsa-mir-298, hsa-mir-299, hsa-mir-29a, hsa-mir-29b-1, hsa-mir-29c, hsa-mir-300, hsa-mir-301a, hsa-mir-301b, hsa-mir-302a, hsa-mir-302b, hsa-mir-302c, hsa-mir-302d, hsa-mir-302e, hsa-mir-302f, hsa-mir-30a, hsa-mir-30b, hsa-mir-30d,
hsa-mir-30e, hsa-mir-31, hsa-mir-3148, hsa-mir-3151, hsa-mir-3163, hsa-mir-3186, hsa-mir-3196, hsa-mir-32, hsa-mir-320a, hsa-mir-320e, hsa-mir-323a, hsa-mir-323b, hsa-mir-324, hsa-mir-325, hsa-mir-326, hsa-mir-328, hsa-mir-330, hsa-mir-331, hsa-mir-335, hsa-mir-337, hsa-mir-338, hsa-mir-339, hsa-mir-33a, hsa-mir-33b, hsa-mir-340,
hsa-mir-342, hsa-mir-345, hsa-mir-346, hsa-mir-34a, hsa-mir-34b, hsa-mir-34c, hsa-mir-361, hsa-mir-362, hsa-mir-363, hsa-mir-365a, hsa-mir-365b, hsa-mir-367, hsa-mir-369, hsa-mir-370, hsa-mir-371a, hsa-mir-372, hsa-mir-373, hsa-mir-374a, hsa-mir-374b, hsa-mir-375, hsa-mir-376b, hsa-mir-376c, hsa-mir-377, hsa-mir-378a, hsa-mir-378b,
hsa-mir-378c, hsa-mir-378e, hsa-mir-378f, hsa-mir-378g, hsa-mir-378h, hsa-mir-378i, hsa-mir-379, hsa-mir-381, hsa-mir-382, hsa-mir-383, hsa-mir-384, hsa-mir-3940, hsa-mir-409, hsa-mir-410, hsa-mir-411, hsa-mir-421, hsa-mir-422a, hsa-mir-423, hsa-mir-424, hsa-mir-425, hsa-mir-4257, hsa-mir-429, hsa-mir-4306, hsa-mir-431, hsa-mir-432,
hsa-mir-433, hsa-mir-448, hsa-mir-449a, hsa-mir-449b, hsa-mir-449c, hsa-mir-450b, hsa-mir-451a, hsa-mir-451b, hsa-mir-452, hsa-mir-454, hsa-mir-455, hsa-mir-483, hsa-mir-484, hsa-mir-485, hsa-mir-487a, hsa-mir-487b, hsa-mir-488, hsa-mir-489, hsa-mir-490, hsa-mir-491, hsa-mir-492, hsa-mir-493, hsa-mir-494, hsa-mir-495, hsa-mir-497,
hsa-mir-498, hsa-mir-499a, hsa-mir-499b, hsa-mir-500a, hsa-mir-500b, hsa-mir-501, hsa-mir-502, hsa-mir-503, hsa-mir-504, hsa-mir-505, hsa-mir-506, hsa-mir-507, hsa-mir-508, hsa-mir-510, hsa-mir-511, hsa-mir-513b, hsa-mir-513c, hsa-mir-517a, hsa-mir-517c, hsa-mir-518b, hsa-mir-518c, hsa-mir-518e, hsa-mir-518f, hsa-mir-519b, hsa-mir-519c,
hsa-mir-519d, hsa-mir-519e, hsa-mir-520a, hsa-mir-520b, hsa-mir-520c, hsa-mir-520d, hsa-mir-520e, hsa-mir-520f, hsa-mir-520g, hsa-mir-520h, hsa-mir-522, hsa-mir-523, hsa-mir-524, hsa-mir-525, hsa-mir-526b, hsa-mir-527, hsa-mir-532, hsa-mir-539, hsa-mir-542, hsa-mir-544a, hsa-mir-544b, hsa-mir-545, hsa-mir-548b, hsa-mir-548c, hsa-mir-551a,
hsa-mir-552, hsa-mir-557, hsa-mir-561, hsa-mir-564, hsa-mir-567, hsa-mir-569, hsa-mir-570, hsa-mir-571, hsa-mir-572, hsa-mir-574, hsa-mir-575, hsa-mir-577, hsa-mir-582, hsa-mir-583, hsa-mir-584, hsa-mir-589, hsa-mir-590, hsa-mir-591, hsa-mir-592, hsa-mir-593, hsa-mir-595, hsa-mir-596, hsa-mir-598, hsa-mir-599, hsa-mir-600,
hsa-mir-601, hsa-mir-602, hsa-mir-603, hsa-mir-605, hsa-mir-608, hsa-mir-610, hsa-mir-611, hsa-mir-612, hsa-mir-614, hsa-mir-615, hsa-mir-616, hsa-mir-617, hsa-mir-619, hsa-mir-621, hsa-mir-622, hsa-mir-624, hsa-mir-625, hsa-mir-627, hsa-mir-628, hsa-mir-629, hsa-mir-630, hsa-mir-632, hsa-mir-633, hsa-mir-635, hsa-mir-636,
hsa-mir-637, hsa-mir-638, hsa-mir-639, hsa-mir-640, hsa-mir-641, hsa-mir-642a, hsa-mir-642b, hsa-mir-644a, hsa-mir-646, hsa-mir-647, hsa-mir-648, hsa-mir-649, hsa-mir-650, hsa-mir-652, hsa-mir-654, hsa-mir-655, hsa-mir-657, hsa-mir-658, hsa-mir-659, hsa-mir-660, hsa-mir-661, hsa-mir-662, hsa-mir-663a, hsa-mir-663b, hsa-mir-668,
hsa-mir-671, hsa-mir-675, hsa-mir-708, hsa-mir-711, hsa-mir-718, hsa-mir-744, hsa-mir-758, hsa-mir-760, hsa-mir-765, hsa-mir-766, hsa-mir-767, hsa-mir-769, hsa-mir-873, hsa-mir-874, hsa-mir-885, hsa-mir-9-1, hsa-mir-921, hsa-mir-922, hsa-mir-92b, hsa-mir-93, hsa-mir-933, hsa-mir-935, hsa-mir-938, hsa-mir-942, hsa-mir-944,
hsa-mir-95, hsa-mir-96, hsa-mir-98, hsa-mir-99a, hsa-mir-99b
